Organism: Homo sapiens
Source: Harmonizome dataset DISEASES Text-mining Gene-Disease Association Evidence Scores
Set type: disease
Association: gene-disease associations from automated text-mining of biomedical literature
Measurement: association by text-mining

Genes (98):
CPVL, SERPINH1, MBP, GPANK1, MAGEA8, MYT1, GPR17, AVPR2, OR4F29, IL6, OLIG2, TNF, PC, FXYD1, MAGEA9, MAGEA9B, MAGEA12, IL1B, ITPA, KNL1, MYOF, EFNB3, CASP3, UGP2, ESRRB,
NES, PEX1, GRIN2C, GFAP, PER2, PDHA1, VIP, GRIA3, MAP3K7, GRIA1, PER3, SOD2, PTPRZ1, PER1, GARS1, BLVRB, PAF1, CAND2, SLC1A2, GDNF, MRS2, AIF1, SLC17A6, DPYSL2, NKX6-2,
PDHX, ESRRA, CACNA1B, MAG, DCX, MKKS, APP, PVALB, CLDN11, CALB1, SRPX2, COL4A1, GRIA2, PLOD1, CNTNAP2, SLC17A7, DECR1, ASPH, S100B, FGR, IFNG, OR10R2, CD68, GREM2, EDA,
MAGEA1, LOX, PRDX2, SYN1, HSPB7, FTH1, RTN4, CCL18, PRDX1, F5, NEFH, SLC1A3, KCNH2, GRM1, LY96, CRP, SFTPD, TNFRSF1A, SOX10, SLC17A5, OR10T2, BBS2, IL1RN

Gene set: periventricular leukomalacia
